phosphopantothenate--cysteine ligase activity
Bos taurus, Gene Ontology annotations

Catalysis of the reaction: CTP + (R)-4'-phosphopantothenate + L-cysteine = CMP + diphosphate + (R)-4'-phosphopantothenoyl-L-cysteine. Cysteine can be replaced by some of its derivatives.

Identifier: GO:0004632
Synonyms: phosphopantothenate-cysteine ligase activity; phosphopantothenoylcysteine synthetase activity
Parent terms: is a acid-amino acid ligase activity
Aspect: molecular function
Evidence codes: IBA biological aspect of ancestor; IEA electronic annotation

Genes annotated directly (1):
- PPCS (phosphopantothenoylcysteine synthetase): enables, IBA; IEA
